protein localization to heterochromatin
Caenorhabditis elegans, Gene Ontology annotations

Any process in which a protein is transported to, or maintained at, a part of a chromosome that is organized into heterochromatin.

Identifier: GO:0097355
Synonyms: protein localisation to heterochromatin
Parent terms: is a protein localization to chromatin
Aspect: biological process
Evidence codes: IBA biological aspect of ancestor

Genes annotated directly (1):
- melo-1 (Periphilin-1 C-terminal domain-containing protein;RRM domain-containing protein): involved in, IBA
